# TITANIUM

Organism: Homo sapiens
Source: DSigDB
Evidence: text mining of abstracts

Genes named with it (100):
- TM7SF2 (transmembrane 7 superfamily member 2): PMID 24353873, 23684238, 20874261, 20356623, 20356623
- BMP7 (bone morphogenetic protein 7): PMID 20345394, 22882602, 22408782, 22408782, 24530035, 22092868
- ZNF143 (zinc finger protein 143): PMID 23242767, 22400281, 22103214, 22098904, 23646800, 21915698
- NFKB2 (nuclear factor kappa B subunit 2): PMID 19857609, 19628224, 22318091, 20014292, 21888898
- CFB (complement factor B): PMID 23882842, 23715482, 22536590, 20383113, 23763120, 23612954
- VEGFA (vascular endothelial growth factor A): PMID 22821845, 22884814, 23498238, 22415802, 23045161, 19963265
- POTEF (POTE ankyrin domain family member F): PMID 21365833, 21691715, 22645904, 21774212, 24386433, 24112737
- TLR4 (toll like receptor 4): PMID 20806319, 19425045, 20682337, 20729214, 22862842, 21308757
- RUNX2 (RUNX family transcription factor 2): PMID 20437343, 22447066, 21862122, 24302294, 20480030, 24389808
- VWF (von Willebrand factor): PMID 22415802, 24857482, 19569217, 24934511, 23231781
- REG3A (regenerating family member 3 alpha): PMID 22937373, 22784654, 24974404, 21236748, 21192583, 24453618
- PTGS1 (prostaglandin-endoperoxide synthase 1): PMID 23521852, 23521852, 23554161, 24370605, 22560838
- IGFBP1 (insulin like growth factor binding protein 1): PMID 25002920, 25002920, 23505067, 23505067, 24889357, 24227631
- IL1B (interleukin 1 beta): PMID 19628224, 19856201, 19644653, 21806683, 20014292, 20207110
- SPRR2A (small proline rich protein 2A): PMID 20974447, 21751858, 20362909, 21501190, 20633918
- KRIT1 (KRIT1 ankyrin repeat containing): PMID 22977725, 22676828, 23837169, 20862405, 21957838, 20446487
- CXXC1 (CXXC finger protein 1): PMID 21915513, 23765602, 22307025, 22767362, 23927373, 23531996
- CSF2 (colony stimulating factor 2): PMID 21042502, 22665002, 22343833, 21374934, 24380512, 23350781
- MMP9 (matrix metallopeptidase 9): PMID 22939219, 23027468, 23027468, 22763772, 20847671, 24278923
- SLC25A20 (solute carrier family 25 member 20): PMID 23016322, 21385428, 24369635, 20209195, 20004015
- PGAP1 (post-GPI attachment to proteins inositol deacylase 1): PMID 24051333, 20461031, 21214280, 24319620, 23089930, 24063171
- CD2 (CD2 molecule): PMID 20489522, 22320102, 20461031, 22295497, 22013370, 21214280
- PPARG (peroxisome proliferator activated receptor gamma): PMID 21561478, 24370605, 22406922, 22713176, 21850366, 23057015
- OPTN (optineurin): PMID 21516531, 20945966, 22615169, 21777040, 23058021, 21918298
- CYREN (cell cycle regulator of NHEJ): PMID 20702992, 20443492, 21957907, 22481805, 23354777, 23759651
- GTF2A1L (general transcription factor IIA subunit 1 like): PMID 25080273, 22355680, 24008506, 20189888, 22941905, 22460230
- TNF (tumor necrosis factor): PMID 21281745, 19425048, 21437959, 22095724, 21804619, 23512150
- ALB (albumin): PMID 20209187, 20977950, 24267329, 24211964, 20466081, 20601247
- PLXNA3 (plexin A3): PMID 24349956, 23970028, 19902334, 19931929, 22114483, 23153860
- MAPK3 (mitogen-activated protein kinase 3): PMID 23439134, 24608611, 21997903, 21997903, 23055096, 20540256
- OTOR (otoraplin): PMID 23210793, 24522150, 20617228, 22336794, 21841982, 21209993
- RHO (rhodopsin): PMID 22256071, 22255004, 22697294, 21859595, 24013578
- TPM3 (tropomyosin 3): PMID 23527343, 20355622, 20880483, 20695182, 20380637
- IL6 (interleukin 6): PMID 21456297, 21990194, 21990194, 19425048, 23878009, 21936374
- PTH (parathyroid hormone): PMID 21893015, 21893015, 21196558, 21253714, 21253714, 22880714
- TNFRSF11A (TNF receptor superfamily member 11a): PMID 20004468, 22318091, 20623669, 23627148, 21913318, 24376342
- ASRGL1 (asparaginase and isoaspartyl peptidase 1): PMID 22400281, 21786562, 22723157, 21814613, 19726530, 21654067
- WNT3A (Wnt family member 3A): PMID 20725985, 24912815, 21636130, 21352958, 25057487
- ACP2 (acid phosphatase 2, lysosomal): PMID 23356996, 24759937, 21244501, 25032777, 23684238
- VCL (vinculin): PMID 23349101, 21691715, 22442765, 20035996, 20153521, 19655235
- FGF13 (fibroblast growth factor 13): PMID 24739496, 20369090, 23822814, 23822814, 21904932, 21904932
- VTN (vitronectin): PMID 20856840, 23737667, 22607484, 23261922, 22566385, 24634585
- RTN3 (reticulon 3): PMID 20467599, 21290169, 22991920, 20514266, 24226850
- BTF3P11 (basic transcription factor 3 pseudogene 11): PMID 21087318, 22492532, 21868322, 20636730, 19834789, 21189088
- BMP2 (bone morphogenetic protein 2): PMID 24451882, 22040682, 21080383, 23853058, 24304498, 22209107
- BMP6 (bone morphogenetic protein 6): PMID 22588073, 23057568, 22570189, 20933273, 23600707
- TNNT1 (troponin T1, slow skeletal type): PMID 22821826, 22732391, 23498284, 24487922, 21474871, 24734686
- MAS1 (MAS1 proto-oncogene, G protein-coupled receptor): PMID 21369563, 24974321, 21344079, 23075161, 23184645, 20820600
- LNPEP (leucyl and cystinyl aminopeptidase): PMID 19931929, 23878555, 23388497, 20933278, 23814577, 23814585
- TLR2 (toll like receptor 2): PMID 20806319, 20806319, 22995462, 20370919, 20729214, 21308757
- CD6 (CD6 molecule): PMID 24818207, 23381177, 21160398, 22706456, 22295497, 21214280
- MSC (musculin): PMID 21672646, 22413264, 24651408, 20053436, 23797563, 23459382
- DNER (delta/notch like EGF repeat containing): PMID 21508451, 23882853, 22365027, 22019056, 22892199, 23755635
- CROT (carnitine O-octanoyltransferase): PMID 22479570, 22433453, 21767398, 21310031, 23202979, 21504589
- CD40LG (CD40 ligand): PMID 21437959, 21774212, 24353873, 24056707, 20004468, 21472356
- SPARC (secreted protein acidic and cysteine rich): PMID 19857609, 24330736, 19839719, 23814585, 20336739, 23418816
- FN1 (fibronectin 1): PMID 23349101, 23436766, 20209187, 21358026, 22703329, 22675359
- LDHA (lactate dehydrogenase A): PMID 19800426, 24704699, 23205857, 22985740, 19778643, 19947917
- SLA (Src like adaptor): PMID 20450357, 19744195, 23000509, 22154860, 22022211, 22409778
- TRAPPC9 (trafficking protein particle complex subunit 9): PMID 22258935, 22220677, 21445834, 23957237, 21745321, 24731289
- BMP4 (bone morphogenetic protein 4): PMID 21324523, 19191311, 22424980, 24055525, 21352958
- PCNA (proliferating cell nuclear antigen): PMID 23461721, 22307025, 21087321, 21071336, 22632766
- IRF6 (interferon regulatory factor 6): PMID 19644653, 20729214, 22862842, 20225323, 24069456
- TIMM8A (translocase of inner mitochondrial membrane 8A): PMID 24314848, 23827608, 21438842, 22327457, 19733525
- TNFSF11 (TNF superfamily member 11): PMID 24389808, 20858557, 21868322, 21475978, 23869610, 20004468
- IL2 (interleukin 2): PMID 24658543, 23349093, 22402792, 24677916, 21105171, 21105171
- IL4 (interleukin 4): PMID 21835463, 21173747, 23349093, 22402792, 24971501, 23598427
- CEACAM1 (CEA cell adhesion molecule 1): PMID 23192373, 23765602, 22640672, 22307025, 21679255, 21189089
- ISYNA1 (inositol-3-phosphate synthase 1): PMID 22119377, 21655909, 21655909, 22427154, 22713176
- F3 (coagulation factor III, tissue factor): PMID 20104550, 20569990, 23045161, 23943017, 24211964, 23972476
- MPO (myeloperoxidase): PMID 20205239, 24666710, 21918298, 22119377, 24521508, 23662084
- CAD (carbamoyl-phosphate synthetase 2, aspartate transcarbamylase, and dihydroorotase): PMID 18716825, 19513762, 20356547, 22977725, 20466376, 22676828
- MMP8 (matrix metallopeptidase 8): PMID 24396843, 24396843, 21806683, 24278923, 24521508, 24417563
- ATP8A2 (ATPase phospholipid transporting 8A2): PMID 20739180, 22209074, 20390560, 21905738, 20230060, 22626030
- MIR155HG (MIR155 host gene): PMID 22145779, 22167427, 22279157, 24859898, 24605201, 24451872
- IGLL3P (immunoglobulin lambda like polypeptide 3, pseudogene): PMID 20130322, 23748310, 23993110, 22932487, 23748302
- MID1 (midline 1): PMID 21733571, 22217992, 24140610, 24858494, 24608611, 23518478
- COL1A2 (collagen type I alpha 2 chain): PMID 23558249, 23058021, 21324523, 23784958, 23814577, 23814585
- POLD4 (DNA polymerase delta 4, accessory subunit): PMID 23708523, 24701541, 24115593, 23380242, 24769109
- SNRPB (small nuclear ribonucleoprotein polypeptides B and B1): PMID 22633861, 25084598, 21334807, 21275257, 24968253, 20633918
- SLC7A1 (solute carrier family 7 member 1): PMID 21196873, 22592964, 23098051, 23314277, 23314277
- CYGB (cytoglobin): PMID 22039447, 20423525, 23638167, 22369100, 20854695
- CSN2 (casein beta): PMID 24259207, 24096195, 24840192, 23019160, 23023145
- ACKR5 (atypical chemokine receptor 5): PMID 24075408, 23463679, 23463679, 21795064, 20682337, 23875835
- CYLD (CYLD lysine 63 deubiquitinase): PMID 21472179, 23978153, 21128586, 24240890, 21138019, 20094901
- IGLL1 (immunoglobulin lambda like polypeptide 1): PMID 23189295, 20152753, 19880326, 23327105, 23210704, 22085345
- A1BG (alpha-1-B glycoprotein): PMID 20195186, 20221983, 21034171, 24135742, 23379117, 24647505
- CMPK1 (cytidine/uridine monophosphate kinase 1): PMID 22770363, 23591106, 21761051, 23420351, 24626818, 22244864
- TP53 (tumor protein p53): PMID 22262543, 23680131, 21955926, 21955926, 20705543
- TYRP1 (tyrosinase related protein 1): PMID 23284593, 23270468, 19928897, 23387964, 21086428, 22784808
- SPP1 (secreted phosphoprotein 1): PMID 23814578, 23784958, 23814577, 23814585, 22678711
- MMP2 (matrix metallopeptidase 2): PMID 22490912, 22490912, 24459964, 20847671, 24271334, 24115593
- IL10 (interleukin 10): PMID 23531996, 21936374, 24485978, 23442170, 23463679, 22402792
- MAOB (monoamine oxidase B): PMID 23135180, 21971419, 23947611, 20862765, 21326142, 21725548
- IGLL2P (immunoglobulin lambda like polypeptide 2, pseudogene): PMID 24796830, 22448827, 21386601, 24744316, 20124907, 22509782
- LYZ (lysozyme): PMID 20540100, 24448607, 23769306, 24240906, 23023145
- CXCR1 (C-X-C motif chemokine receptor 1): PMID 21185053, 21516389, 20301172, 21437303, 20707387
- SPINK1 (serine peptidase inhibitor Kazal type 1): PMID 23599179, 22295701, 21485185, 20514266, 23135893, 22882522
- INS (insulin): PMID 22825804, 21118237, 22871310, 21244689, 21858072, 24952391
- CD68 (CD68 molecule): PMID 21437959, 22864616, 20428210, 24521508, 22391745
